syntrophin complex
Homo sapiens, Harmonizome dataset COMPARTMENTS Text-mining Protein Localization Evidence Scores

A protein complex that includes alpha-, beta1-, beta2-syntrophins and syntrophin-like proteins; the syntrophin complex binds to the second half of the carboxy-terminal domain of dystrophin; also associates with neuronal nitric oxide synthase. (Gene Ontology, GO_0016013)

Set type: cellular component
Association: protein-cellular component associations from automated text-mining of biomedical literature
Measurement: association by text-mining

Genes (54):
SNTB1, SNTB2, DMD, SNTA1, SNTG1, SNTG2, DGKZ, UTRN, SSPN, DTNB, DAG1, PLEK, SLC4A7, KCNJ10, KCNJ16, SEMA6C, LRRC7, AQP4, MPDZ, LIN7A, TACSTD2, PRX, CTSZ, ADIPOR1, MARCKS,
DLG4, PDZK1, CRKL, SCN4A, SCN5A, NHERF2, NOS1, KCNA4, ATP2B1, MYOC, KCNJ12, TRPC4, RAPSN, EPHB3, ADRA1D, CAPN3, ELP1, SCN3A, EPHA4, MUSK, GUK1, TJP1, KCNJ2, RAC3, RAC1,
ANXA6, DLG1, DYSF, SCN8A
